Phenotype: increased tumor latency
Species: Rattus norvegicus
Database: Rat Genome Database, Mammalian Phenotype annotations
Description: later onset of tumor occurrence than expected
Identifier: MP:0009828
Synonyms: delayed tumor appearance; delayed tumour appearance; increased tumour latency
Parent terms: is a abnormal tumor latency

Genes whose perturbation gives this phenotype (1):
- Shc1 (SHC adaptor protein 1): PMID:31202267
